Organism: Gallus gallus
Source: miEAA, miRBase Chromosomes mature

microRNAs (2):
gga-miR-7482-3p, gga-miR-7482-5p

microRNA set: KQ759519.1
